Organism: Danio rerio
Source: Gene Ontology annotations
Aspect: cellular component
Evidence codes: IBA biological aspect of ancestor

Genes annotated directly (1):
- mkks (MKKS centrosomal shuttling protein): is active in, IBA

GO term: kinociliary basal body
A ciliary basal body that is part of a kinocilium.
Identifier: GO:1902636
Synonyms: cilial basal body of kinocilium; ciliary basal body of kinocilium; cilium basal body of kinocilium; kinocilial basal body; kinocilium basal body; kinocilium ciliary basal body
Parent terms: is a ciliary basal body; part of kinocilium
